Organism: Homo sapiens
Source: GenCC gene-disease validity submissions

Genes (1):
- ADAM10 (ADAM metallopeptidase domain 10): moderate (autosomal dominant, Ambry Genetics); strong (autosomal dominant, Labcorp Genetics (formerly Invitae)) PMID:23666529; supportive (autosomal dominant, Orphanet) PMID:23666529

Disease: reticulate acropigmentation of Kitamura
Identifier: MONDO:0014234
